Compounds and their targets, Probes & Drugs
Organism: Homo sapiens

Deltazinone 1: PDE6D (biochemical pActivity 8.1); KRAS (cellular pActivity 5.75); HRAS (cellular pActivity 5.3)
PD140669: PDE6D (biochemical pActivity 8.1; cellular pActivity 6.7)
Deltasonamide 1: PDE6D (biochemical pActivity 9.82)
PD142082: PDE6D (cellular pActivity 7.24)
PD142085: PDE6D (cellular pActivity 7.57)
PD142086: PDE6D (cellular pActivity 7.83)
PD194215: PDE6D (inhibitor; covalent)
PD193429: PDE6G (covalent)
PD218795: PDE7A (biochemical pActivity 5.16)
PD017686: PDE7A (biochemical pActivity 5.68)
PD228097: PDE7A (biochemical pActivity 6.06)
WAY-312880: PDE7A (biochemical pActivity 6.22)
PD128515: PDE7A (cellular pActivity 8.0)
P7-2104: PDE7A (cellular pActivity 8.0)
PDE7-IN-4: PDE7B (biochemical pActivity 5.06); PDE7A (biochemical pActivity 5.33)
OMS-527: PDE7B (biochemical pActivity 8.03); PDE7A (biochemical pActivity 8.25)
PDE8B-IN-1: PDE8A (biochemical pActivity 8.72); PDE8B (biochemical pActivity 8.89; cellular pActivity 8.89)
PF-04957325: PDE8A (inhibitor; biochemical pActivity 7.37); PDE8B (biochemical pActivity 9.52)
US8741907-compound-3: PDE9A (biochemical pActivity 6.96); PDE1C (biochemical pActivity 6.14)
BAY 73-6691 racemate: PDE9A (biochemical pActivity 7.22; cellular pActivity 7.26)
BAY 73-6691: PDE9A (biochemical pActivity 7.28; cellular pActivity 7.66); PDE1B (biochemical pActivity 7.3)
PDE-9 inhibitor: PDE9A (cellular pActivity 8.31)
OSORESNONTRINE: PDE9A (inhibitor; biochemical pActivity 7.28; drug target)
IRSENONTRINE: PDE9A (inhibitor; drug target)
PD061656: PDEB1 (cellular pActivity 6.3)
PD119541: PDF (biochemical pActivity 7.52)
Bromo-WR99210: PDF (inhibitor)
Biopterin: PDF (inhibitor)
Sri-9662: PDF (inhibitor)
PD008364: PDF (inhibitor)
Brodimoprim-4,6-Dicarboxylate: PDF (inhibitor)
PD060073: PDF (inhibitor)
PD243377: PDF1A (biochemical pActivity 4.08); DEF (biochemical pActivity 7.36)
PD180856: PDGFRA (biochemical pActivity 4.44); PDGFRB (biochemical pActivity 4.44); EGFR (biochemical pActivity 5.3)
PD180852: PDGFRA (biochemical pActivity 5.0); PDGFRB (biochemical pActivity 5.0)
PD181516: PDGFRA (biochemical pActivity 5.0); PDGFRB (biochemical pActivity 5.0); EGFR (biochemical pActivity 6.3)
PD177895: PDGFRA (biochemical pActivity 5.0); PDGFRB (biochemical pActivity 5.0); FLT3 (cellular pActivity 5.0)
PD181517: PDGFRA (biochemical pActivity 5.04); PDGFRB (biochemical pActivity 5.04)
PD180779: PDGFRA (biochemical pActivity 5.1); PDGFRB (biochemical pActivity 5.1)
PD180849: PDGFRA (biochemical pActivity 5.16); PDGFRB (biochemical pActivity 5.16)
